Organism: Homo sapiens
Source: PathWhiz, Enrichment Map gene sets

Genes (30):
ADRA1A ATP1A1 ATP1A2 ATP1A3 ATP1A4 ATP1B1 ATP1B2 ATP1B3 ATP1B4 CACNA1A CACNA2D2 CACNB1 CHRNA4 CHRNB2 DRD1 FXYD2 GRIN1 GRIN2A GRIN3A HTR1A KCND2 KCNIP2 OPRM1 PCSK2 POMC
SCN10A SCN1B SLC6A2 SLC6A3 SLC6A4

Pathway: Fentanyl Action Pathway
Identifier: PW000421
